Organism: Homo sapiens
Source: Biocyc, Enrichment Map gene sets

Genes (11):
GCK, HK1, HK2, HK3, HKDC1, MGAM, PGM1, PGM2, PYGB, PYGL, PYGM

Pathway: glycogenolysis
Identifier: PWY-5941
